# dextromethorphan

Organism: Rattus norvegicus
Source: DrugCentral

Targets (11):
- Scn3a (sodium voltage-gated channel alpha subunit 3): pIC50 5.89; ion channel
- Grin2d (glutamate ionotropic receptor NMDA type subunit 2D): pKi 5.65; ion channel
- Grin3b (glutamate ionotropic receptor NMDA type subunit 3B): pKi 5.65; ion channel
- Scn1a (sodium voltage-gated channel alpha subunit 1): pIC50 5.89; ion channel
- Scn2a (sodium voltage-gated channel alpha subunit 2): pIC50 5.89; ion channel
- Grin3a (glutamate ionotropic receptor NMDA type subunit 3A): pKi 5.65; ion channel
- Grin2c (glutamate ionotropic receptor NMDA type subunit 2C): pKi 5.65; ion channel
- Grin2a (glutamate ionotropic receptor NMDA type subunit 2A): pKi 5.65; ion channel
- Grin1 (glutamate ionotropic receptor NMDA type subunit 1): pKi 5.65; ion channel
- Sigmar1 (sigma non-opioid intracellular receptor 1): pKi 5.29; membrane receptor
- Grin2b (glutamate ionotropic receptor NMDA type subunit 2B): pKi 5.65; ion channel
